5-HT 5A receptor (HTR5A)
Therapeutic Target Database, successful target

Gene: HTR5A
Synonyms: Serotonin receptor 5A; 5-hydroxytryptamine receptor 5A; 5-HT5A; 5-HT-5A; 5-HT-5; 5-HT 5A
Class: GPCR rhodopsin
Function: The activity of this receptor is mediated by G proteins. This is one of the several different receptors for 5-hydroxytryptamine (serotonin), a biogenic hormone that functions as a neurotransmitter, a hormone, and a mitogen.

Drugs by highest clinical status
Approved: Metergolin (antagonist)
Investigative: 4-ethyl-3,4-dihydroquinazolin-2-amine (inhibitor); SB 699551 (antagonist); N,N-dimethyl-3,4-dihydroquinazolin-2-amine (inhibitor); N,4-dimethyl-3,4-dihydroquinazolin-2-amine (inhibitor); 4-methyl-N-propyl-3,4-dihydroquinazolin-2-amine (inhibitor); 8-chloro-3,4-dihydroquinazolin-2-amine (inhibitor); N-butyl-4-methyl-3,4-dihydroquinazolin-2-amine (inhibitor); 4-propyl-3,4-dihydroquinazolin-2-amine (inhibitor); 3,4-dihydroquinazolin-2-amine hydrobromide (inhibitor); SB-699551-A (antagonist); lysergic acid (agonist); METHIOTHEPIN (inhibitor); 5-chloro-4-ethyl-3,4-dihydroquinazolin-2-amine (inhibitor); [125I]LSD (agonist); 5-chloro-4-methyl-3,4-dihydroquinazolin-2-amine (inhibitor); [3H]5-CT (agonist); bufotenine (antagonist); 8-methoxy-4-methyl-3,4-dihydroquinazolin-2-amine (inhibitor); EDMT (agonist); MPDT (antagonist); 5-chloro-3,4-dihydroquinazolin-2-amine (inhibitor); 5,6-dichloro-3,4-dihydroquinazolin-2-amine (inhibitor); 5-CT (agonist); TFMPP (agonist); SEROTONIN (inhibitor); (+/-)-nantenine (inhibitor)
